# AKT2 (AKT serine/threonine kinase 2)

Organism: Homo sapiens
Source: KEA3, The Kinase Library library
Content: substrates predicted from peptide-array kinase motifs

Predicted substrates (866):
TBC1D1, DEPDC5, AURKC, PRDM1, PHC2, MLLT3, EPRS1, NFATC2, PDE4D, SMARCC1, TACC3, VEPH1, MCTP2, LIMCH1, CARMIL2, SLC6A15, PPIP5K2, ACTL8, RFX5, GRID2IP, KCNK9, CDKN1C, CEP41, FTSJ3, MIER1,
PHLPP2, TOR4A, WNK1, RACGAP1, SLA, PIN1, ARHGAP21, PYGO2, ZFR, ATR, DGKZ, SEC23A, PRKAG2, PIGB, ADRB2, SLC14A2, PCNX3, NEO1, NFATC1, MTSS1, NCF1, PPP1R10, MYO1F, NOP2, SYDE1,
BRCA1, HLCS, CCDC86, MAP3K2, RBM5, KCNK5, ARL6IP4, RAPGEF6, RASSF1, ZNF106, ANK3, SNX11, DOT1L, DRD4, KNL1, IFRD1, EVL, MAST4, NEDD4, SVIL, ARHGAP45, NLGN2, MTUS1, THOC5, TESK2,
KCNQ1, SEPTIN1, NR4A1, NCAPH, CABLES1, PHLDB1, SASH1, SRSF2, ALKBH5, RALGAPA1, PSEN1, ARHGAP23, BOP1, CTNNB1, CNOT12, IRF2BP2, DVL2, CASKIN1, MYBPC3, CAPN2, KCTD15, IKZF2, ALPK3, GOLGA3, CLK2,
PLEKHG2, NAA38, ANKRD34A, ZFC3H1, BAG6, BCORL1, DLG4, LEMD2, SLC18B1, REXO1, LLGL2, MINK1, PPP1R18, RASSF4, ZNF318, CBARP, ZNF839, POM121, NHSL3, PLEC, KMT2C, ARHGEF26, ATAD2, EMSY, RBM15B,
NFRKB, IRS1, HBP1, SAMSN1, CCDC88C, SACK1G, RIPK1, ARPC2, LIPE, PPFIA3, FOXP4, TKFC, GABRB1, EML3, DCAF10, ATF1, PABIR2, RHBDF1, RAB11FIP5, OCIAD1, PHF20, OBSCN, SETD2, DR1, ZC3H11B,
ALOX5, ARHGEF11, CREB1, CRTC1, SUN2, RASGRP3, BNC1, EYA1, RBM8A, DUSP11, PDE4B, LRCH4, CDKN1B, KDM3B, PABIR1, TRA2B, BICDL2, HSD17B11, HEXIM1, MCOLN1, MYO10, ITPKB, RASAL2, SPATS2L, GPR15,
FOXO1, LRRFIP2, POLR3C, UBE2O, ZNF512B, PPP1R12C, PIK3R5, AMPH, CRYBG3, IRAG2, DEF6, MAP7D1, SHANK3, CRYBG1, ABCB1, ARID5B, GATA2, CHD1, KLHL3, TPR, ABLIM3, ILDR1, LURAP1, GRK7, RBM17,
RIF1, SP100, KANK1, NIBAN1, NOP56, LDB3, SLBP, GRIN1, PPP2R5D, THSD1, HNRNPU, SAP30L, MARCKSL1, GPATCH8, KCNN4, RPS6KA4, PIP5K1C, SRC, USP35, APTX, GPSM2, HEXD, PIMREG, CAMKK2, ATOSB,
MEX3D, CASKIN2, THRAP3, SMARCC2, CTR9, PRRC2C, BMI1, TCF20, GFAP, CHKB, SCN7A, MLXIPL, SASH3, DIDO1, HCN4, ESR2, ZC3H11A, EI24, LYL1, SHE, LRFN4, SH2D5, COIL, MARK4, MPIG6B,
MED13, KNOP1, CCDC120, SNRK, GPR174, PLXDC2, NGEF, SECISBP2L, NES, LRRFIP1, TOP2A, KCTD5, REM2, PML, PHF3, BOD1L1, SIK2, IER2, GLI3, TRIM17, GP1BA, TUT7, INTS3, DUSP9, RND3,
PTPN12, KATNA1, FOSL2, MIIP, SPECC1L, CLK3, CCDC80, LDB1, CCNYL1, EP400, SUPT16H, NSD2, ARHGAP11A, PPP1R1A, ATL2, PLXNB1, PHF2, AURKB, PPP1R16B, RARA, RNF208, ANKRD2, CUX1, ARHGAP35, MEPCE,
PARP10, PDE3B, CREBZF, RNF217, TGFB1I1, BEST1, RTN4, TBC1D30, RREB1, PRKAR2B, TRA2A, BCL2L11, CFTR, DEPTOR, SACK1H, PFAS, NHS, CDK17, ARHGEF2, GPBP1, SYMPK, MATR3, RASAL3, INO80E, AKAP9,
EFNB2, DGAT1, FKBP15, DAAM2, SPN, MICALL1, SRRM2, HUWE1, SGPP1, AATF, PDE4C, TRIM32, PLCL1, RAPGEF1, MYOF, ITPR1, WDR4, CAMK2A, TNS3, TNNI3, AKAP5, TMEM100, RGCC, FAM47A, STRADA,
USP13, PRKD3, SLC9A1, IRF2BPL, LIMK2, IMMT, ZNF609, PDE4A, CDK12, MYO9B, ATP1A1, SNIP1, MYO9A, TTN, P3H3, PAK6, KIAA1671, RIPOR2, CDCA7, SOX9, CLIC6, ATRX, ULK1, PRKD2, PKD1,
KLF4, GRWD1, LHX2, SSTR5, PIP5K1B, PLCL2, CEP170B, KRTCAP3, HPS5, APOBEC3B, PLPP7, EMD, CWC22, HPS3, SLC66A2, DENND6A, PPM1H, MARCKS, IL1A, MYH15, KATNIP, BIVM, AEBP2, USP40, ORAI1,
DMXL1, KIAA1217, TJP3, ALYREF, ZC3H13, RNF111, STK11IP, SIPA1L1, ZFP36, IWS1, PCLO, PPP1R12A, TCOF1, ARHGEF5, SIK3, BAHD1, AKAP12, SRSF12, MTMR10, PLIN5, KIF23, TBX18, PHRF1, VANGL1, CDCA2,
ANKRD34B, ZNF687, JADE2, KIFAP3, LATS2, RARG, DOP1B, NCOR2, EPB41L4B, SMARCAD1, CCDC88B, RAPGEF2, RRAD, MARK1, SUCO, BTK, RBM15, KDM1A, MAPKAP1, CHERP, CCPG1, BCR, NOXA1, HDGFL2, CHD2,
SLCO4A1, CDC25A, FBXO41, KLF2, TFAP2A, KIF2C, EHBP1L1, PLEKHA5, YWHAG, GRN, PARD3, SALL3, FRMD4B, TP53RK, PPHLN1, RBSN, TRPC6, TRIM33, BRD1, CDCA8, AGAP2, RAP1GAP2, TRIM29, YWHAB, OSBPL3,
THEMIS2, ZFP91, DLGAP1, POLR1E, DONSON, SLA2, ERMP1, GARRE1, PCM1, SETD1A, GTF2F1, LIN9, UNKL, GAS7, ASAP3, KCNH2, CDKN1A, BRAF, MICAL3, EPS8L1, LYST, ZNF337, NISCH, UBR5, HIVEP1,
CRACDL, AQP2, TRPS1, SYTL1, DAPK3, SLC41A3, MARK2, ANKS1A, IFI16, KCNK3, NOS3, PDCD4, PHC3, SRRM1, HSPB6, RHBDF2, POM121C, MACF1, RASD2, SNPH, ARHGAP31, MEX3C, ILF3, SBSPON, PXN,
KIF4A, DUSP7, TTC39B, VASP, RPL15, RSBN1, TDRP, ZFP36L1, DENND4A, DLC1, EIF4G1, EDC3, SKI, GTSE1, KSR1, PLEKHA6, WRNIP1, PCGF2, IRS4, LMOD1, PRKD1, REM1, TAF15, NCOR1, SELENON,
CACNA1C, CDK13, ARHGEF17, TMEM163, PDE3A, AKAP13, NADK, SPEG, PRR36, SRSF4, SSH3, PCNX1, NUFIP2, GPBP1L1, TRPV1, ARHGAP9, CENPA, BSN, RFC1, TNS1, RALA, AKNA, PRM2, TNFRSF11A, MAP4K4,
FHOD1, STAR, SRF, ZNF518A, CAAP1, PLEKHA3, OSBPL5, CIC, ZNF212, UBA1, PREX1, H2BC3, MAST1, OSBPL11, PRKDC, CDC25B, PDLIM5, PHF8, RASGRP2, CAPN1, SORBS2, TP53BP1, FLNA, PFKFB3, IRAG1,
POU5F1, WIPF2, PROSER2, DDX17, CHN2, PPDPF, RBM34, ERBB2, MLPH, PLD1, SRSF10, TJP2, LARP4B, MYD88, ADGRG1, KMT2A, WWC3, DUS3L, LIMK1, TERT, GPR161, LTF, TEP1, CAD, MYLK2,
TENT2, PITPNM1, PPP1R13L, KCNMB4, MCOLN2, KSR2, FOXP1, SH3PXD2A, LARP1, MTMR14, SUN1, MAP3K11, PTPN14, SPAG1, EOMES, ARHGAP17, PRPSAP2, HEATR3, PHF14, MYO1E, RAP1B, PKP3, CDR2L, CRACR2B, TRPC1,
STK24, RICTOR, EXOC3L2, GANAB, CDC42BPA, RTKN, TRIM3, BAIAP2L2, SETD5, HSP90AB1, SUPT6H, ADCY5, AGAP3, APC, KANK2, PHETA1, CSF2RB, SPICE1, TNIK, ATXN1, PPARGC1A, SCN5A, PRICKLE3, HTT, MPRIP,
SMC5, FHOD3, KAT5, ADRB1, LBR, RPS6, CYTH2, INCENP, RNF157, XRN2, MAGED2, SLC39A7, DUOX1, PFKFB2, PAK4, GATA4, FHIP1B, ADRA1A, PBRM1, RASGRF1, RASGRF2, INAVA, TACSTD2, ARID4A, KIF27,
TWIST1, PPP1R11, INTS1, HLA-A, UCKL1, TBC1D4, YJU2B, STARD13, MYO1C, PHLDB2, PRPF38B, MYO3A, COMMD3-BMI1, BRWD3, ZC3HAV1, GEM, AKAP17A, MORC3, UBAC1, KIF2A, BORCS6, S1PR1, DDX20, CASP9, GATA3,
FOXG1, SCAF1, DSP, PLEKHN1, MAST2, BMAL1, KIF3A, MYLK, MKI67, PPP1R3G, LYAR, GRM7, MIDEAS, ANKRD33B, SQSTM1, CGNL1, CUL4A, FAM219A, NOLC1, GAS2L1, ASH1L, PLCG2, CDK9, RGS18, URI1,
GON4L, ABLIM1, KIF13B, ARHGEF12, NFATC4, RPS6KB2, SAPCD2, DCBLD1, NELFA, P4HA1, RUNDC3A, BEGAIN, RNF19A, CEP128, FAM53B, CDK18, PANK2, KCNJ16, RPL34, SON, ARHGEF7, STK11, TMEM40, TMEM131, MTF2,
LAG3, STK32C, PFKP, KCNN2, YWHAZ, ZMYM4, PPP1R1C, CD163L1, NCBP1, SCAP, CLASP1, PKD2, HIRA, HERC2, MARK3, KLC2, PRRT3, GABRB3, ATXN7L2, MAP4K1, ESR1, DDA1, CEP170, SACK1E, OXR1,
PPP1R8, PDE1C, PELI1, IRS2, GLI1, RECQL4, NUMA1, SLC4A1, WDR81, CAMKK1, KIF14, AURKA, GPATCH2, FBXO42, WNK4, PITPNM2, LRPAP1, XIAP, PITPNM3, STARD8, PIANP, ARID3A, BMP2K, SF1, GATA1,
FXYD1, SGO2, RPTOR, ATG16L2, NUP133, UHRF1, ZCCHC17, SENP2, REV3L, PPP1R1B, MVD, GTF3C1, DSN1, SRBD1, PRDM2, KMT2B, HERC1, DENND1A, SLX9, PLPP6, PREP, RNF31, TBX21, MPHOSPH8, CDK14,
ARHGAP39, KIF1C, NET1, PRKAB1, RYR2, SPIRE1, CTDSPL2, SH2D3A, CYS1, KLC4, ASPHD1, EP300, VTN, SLC8B1, PDE4DIP, DMAP1
